microRNA set: POLR2H
Species: Homo sapiens
Database: miEAA, miRTarBase mature

microRNAs (3):
hsa-miR-26b-5p, hsa-miR-10a-5p, hsa-let-7b-5p
